Relations of Homo sapiens HLA-DPA1 in curated interaction databases, through Pathway Commons

HLA-DPA1 interacts with ABCB10 (BioGRID) [PMID 26186194]; ABCB6 (BioGRID) [PMID 26186194]; ADPGK (BioGRID) [PMID 33961781]; APOE (IntAct/BioGRID) [PMID 26186194, 28514442, 33961781]; ASPM (BioGRID) [PMID 26186194]; ATP13A2 (IntAct/BioGRID) [PMID 26186194, 28514442, 33961781]; ATP2C1 (BioGRID) [PMID 26186194]; B4GALT3 (IntAct/BioGRID) [PMID 26186194, 28514442, 33961781]; B4GALT4 (IntAct/BioGRID) [PMID 26186194, 28514442, 33961781]; B4GALT5 (IntAct/BioGRID) [PMID 26186194, 28514442, 33961781]; BPIFA1 (BioGRID) [PMID 33961781]; BTN2A1 (IntAct/BioGRID) [PMID 26186194, 28514442, 33961781]; CD1A (BioGRID) [PMID 33961781]; CD4 (HPRD) [PMID 12899833]; CD74 (IntAct/HPRD) [PMID 16242130]; CHST11 (IntAct/BioGRID) [PMID 26186194, 28514442]; CHST12 (BioGRID) [PMID 33961781]; CHSY1 (IntAct/BioGRID) [PMID 26186194, 28514442, 33961781]; CLU (IntAct/BioGRID) [PMID 26186194, 28514442, 33961781]; CNMD (BioGRID) [PMID 32296183]; DAG1 (IntAct/BioGRID) [PMID 26186194, 28514442, 33961781]; DCBLD1 (IntAct/BioGRID) [PMID 26186194, 28514442, 33961781]; DIMT1 (BioGRID) [PMID 26186194]; DSE (IntAct/BioGRID) [PMID 26186194, 28514442, 33961781]; ECE1 (BioGRID) [PMID 33961781].
HLA-DPA1 interacts with EFNB1 (IntAct/BioGRID) [PMID 26186194, 28514442, 33961781]; EFNB3 (IntAct/BioGRID) [PMID 26186194, 28514442, 33961781]; EGFL7 (IntAct/BioGRID) [PMID 26186194, 28514442]; EPHA4 (BioGRID) [PMID 26186194]; EPHA7 (BioGRID) [PMID 26186194]; ERBB3 (IntAct/BioGRID) [PMID 26186194, 28514442, 33961781]; FAM210A (BioGRID) [PMID 26186194]; FGFRL1 (IntAct/BioGRID) [PMID 28514442]; FKRP (IntAct/BioGRID) [PMID 26186194, 28514442, 33961781]; FKTN (IntAct/BioGRID) [PMID 26186194, 28514442, 33961781]; FSTL1 (BioGRID) [PMID 33961781]; FUT4 (IntAct/BioGRID) [PMID 26186194, 28514442, 33961781]; GAL (IntAct/BioGRID) [PMID 26186194, 28514442]; GALNT10 (BioGRID) [PMID 33961781]; GALNT11 (IntAct/BioGRID) [PMID 26186194, 28514442, 33961781]; GLT8D1 (IntAct/BioGRID) [PMID 28514442]; GOLIM4 (IntAct/BioGRID) [PMID 26186194, 28514442, 33961781]; GPAT3 (BioGRID) [PMID 26186194]; GXYLT2 (IntAct/BioGRID) [PMID 28514442]; HBA1 (IntAct/BioGRID) [PMID 26186194, 28514442, 33961781]; HBA2 (IntAct/BioGRID) [PMID 26186194, 28514442, 33961781]; HBD (BioGRID) [PMID 26186194]; HLA-A (IntAct/BioGRID) [PMID 26186194, 28514442]; HLA-DPB1 (IntAct/BioGRID/HPRD) [PMID 8649448, 26186194, 28514442, 33961781]; HLA-DQB1 (BioGRID) [PMID 33961781].
HLA-DPA1 interacts with HLA-DRB3 (BioGRID) [PMID 33961781]; HLA-F (BioGRID) [PMID 26186194]; HOXA5 (BioGRID) [PMID 26186194]; HOXD13 (BioGRID) [PMID 26186194]; HS3ST3B1 (IntAct/BioGRID) [PMID 26186194, 28514442, 33961781]; INTS7 (IntAct/BioGRID) [PMID 26186194, 28514442, 33961781]; ITFG1 (IntAct/BioGRID) [PMID 26186194, 28514442, 33961781]; KIDINS220 (BioGRID) [PMID 26186194, 33961781]; KIRREL1 (IntAct/BioGRID) [PMID 26186194, 28514442]; KLRG2 (IntAct/BioGRID) [PMID 26186194, 28514442, 33961781]; LAG3 (BioGRID) [PMID 33961781]; LNPEP (IntAct/BioGRID) [PMID 26186194, 28514442, 33961781]; LPCAT2 (BioGRID) [PMID 26186194, 33961781]; LRFN1 (BioGRID) [PMID 26186194, 33961781]; LTBP1 (IntAct/BioGRID) [PMID 26186194, 28514442, 33961781]; MAN2A2 (BioGRID) [PMID 33961781]; MTNAP1 (IntAct/BioGRID) [PMID 26186194, 28514442, 33961781]; MTX1 (BioGRID) [PMID 26186194, 33961781]; MYO19 (BioGRID) [PMID 26186194]; MYO9B (BioGRID) [PMID 26186194]; NCR3LG1 (BioGRID) [PMID 26186194, 33961781]; NDUFA3 (IntAct/BioGRID) [PMID 26186194, 28514442]; NF1 (BioGRID) [PMID 26186194]; NMU (IntAct/BioGRID) [PMID 26186194, 28514442, 33961781]; NOB1 (IntAct/BioGRID) [PMID 26186194, 28514442, 33961781].
HLA-DPA1 interacts with NPW (BioGRID) [PMID 33961781]; NUCB1 (IntAct/BioGRID) [PMID 28514442]; NUS1 (IntAct/BioGRID) [PMID 26186194, 28514442]; PCDH9 (BioGRID) [PMID 26186194]; PDK1 (BioGRID) [PMID 26186194, 28514442, 33961781]; PGAP4 (BioGRID) [PMID 26186194]; PLXNC1 (BioGRID) [PMID 33961781]; PNPLA6 (BioGRID) [PMID 26186194, 33961781]; POM121 (IntAct/BioGRID) [PMID 26186194, 28514442, 33961781]; POM121C (BioGRID) [PMID 26186194, 28514442, 33961781]; POTEF (IntAct/BioGRID) [PMID 28514442, 33961781]; PTPRS (IntAct/BioGRID) [PMID 26186194, 28514442, 33961781]; QSOX1 (IntAct/BioGRID) [PMID 26186194, 28514442, 33961781]; QSOX2 (IntAct/BioGRID) [PMID 26186194, 28514442, 33961781]; RER1 (BioGRID) [PMID 26186194]; RMDN3 (BioGRID) [PMID 26186194]; RNF167 (IntAct/BioGRID) [PMID 28514442, 33961781]; RPL23 (IntAct/BioGRID) [PMID 26186194, 28514442]; SAMD1 (IntAct/BioGRID) [PMID 26186194, 28514442, 33961781]; SCARB1 (BioGRID) [PMID 26186194, 33961781]; SCGB2A1 (BioGRID) [PMID 33961781]; SEMA6B (BioGRID) [PMID 33961781]; SERPINB4 (IntAct/BioGRID) [PMID 26186194, 28514442, 33961781]; SFXN1 (BioGRID) [PMID 26186194, 33961781]; SFXN2 (BioGRID) [PMID 33961781].
HLA-DPA1 interacts with SGCB (BioGRID) [PMID 33961781]; SLC22A18 (IntAct/BioGRID) [PMID 26186194, 28514442, 33961781]; SLC25A15 (IntAct/BioGRID) [PMID 26186194, 28514442, 33961781]; SLC25A16 (IntAct/BioGRID) [PMID 26186194, 28514442, 33961781]; SLC25A33 (BioGRID) [PMID 33961781]; SLC25A4 (BioGRID) [PMID 33961781]; SLC38A10 (IntAct/BioGRID) [PMID 26186194, 28514442, 33961781]; SORL1 (IntAct/BioGRID) [PMID 26186194, 28514442, 33961781]; SREBF2 (IntAct/BioGRID) [PMID 26186194, 28514442, 33961781]; TAF6L (BioGRID) [PMID 26186194, 33961781]; TMEM106C (BioGRID) [PMID 33961781]; TMEM201 (IntAct/BioGRID) [PMID 26186194, 28514442, 33961781]; TMEM30A (BioGRID) [PMID 33961781]; TMEM50A (BioGRID) [PMID 32296183]; TMEM50B (BioGRID) [PMID 32296183]; TNFSF9 (IntAct/BioGRID) [PMID 26186194, 28514442, 33961781]; TOR1B (IntAct/BioGRID) [PMID 26186194, 28514442, 33961781]; TYW5 (IntAct/BioGRID) [PMID 26186194, 28514442, 33961781]; ULBP3 (IntAct/BioGRID) [PMID 26186194, 28514442, 33961781]; VWCE (IntAct/BioGRID) [PMID 28514442, 33961781].